# Ulipristal acetate

Organism: Homo sapiens
Source: DSigDB
Evidence: approved drug, PubChem bioassay activity

Targets (1):
- PGR (progesterone receptor): IC50 0.0002 uM
